Organism: Homo sapiens
Source: Rat Genome Database disease ontology annotations
Evidence codes: IAGP association of genotype and phenotype

Genes annotated directly (1):
- CALCRL (calcitonin receptor like receptor): IAGP from OMIM

Disease: Lymphatic Malformation 8
Identifier: DOID:9006957
Synonyms: LMPHM8
Parent terms: is a hereditary lymphedema; is a Hydrops Fetalis
